Compound: captopril
Species: Homo sapiens
Database: DSigDB
Evidence: approved drug, PubChem bioassay activity

Targets (8):
- PTGS2 (prostaglandin-endoperoxide synthase 2): Ki 12.0 uM
- MMP12 (matrix metallopeptidase 12)
- LTA4H (leukotriene A4 hydrolase): IC50 0.07 uM; IC50 14.0 uM
- DRD2 (dopamine receptor D2)
- PSIP1 (PC4 and SRSF1 interacting protein 1)
- PTGS1 (prostaglandin-endoperoxide synthase 1): Ki 17.0 uM
- REN (renin): Ki 0.0017 uM
- ACE (angiotensin I converting enzyme): IC50 0.00012 uM; IC50 0.00063 uM; Ki 0.002 uM; IC50 0.021 uM
